ncRNA export from nucleus
Homo sapiens, Harmonizome dataset GO Biological Process Annotations 2023

Link: http://amigo.geneontology.org/amigo/term/GO_0097064
Set type: biological process
Association: gene-biological process associations from curated gene annotations
Measurement: association by literature curation

Genes (9):
NCBP1, NCBP2, NCBP3, NOL6, NPM1, PHAX, SSB, TSC1, XPOT
